Organism: Xenopus laevis
Source: Alliance of Genome Resources disease annotations
Evidence codes: IEA electronic annotation

Associated genes (6):
- trim36.L (tripartite motif containing 36 L homeolog): implicated via orthology, IEA based on TRIM36 (Hsa)
- mtrr.L (5-methyltetrahydrofolate-homocysteine methyltransferase reductase L homeolog): implicated via orthology, IEA based on MTRR (Hsa)
- rpgrip1l.L (RPGRIP1-like L homeolog): implicated via orthology, IEA based on RPGRIP1L (Hsa)
- nuak2.S (NUAK family, SNF1-like kinase, 2 S homeolog): implicated via orthology, IEA based on NUAK2 (Hsa)
- nuak2.L (NUAK family, SNF1-like kinase, 2 L homeolog): implicated via orthology, IEA based on NUAK2 (Hsa)
- trim36.S (tripartite motif containing 36 S homeolog): implicated via orthology, IEA based on TRIM36 (Hsa)

Further genes annotated to more specific terms (2):
cep55.L, flvcr2.L

Disease: anencephaly
A congenital nervous system abnormality characterized by failure of the anterior neuropore to close resulting in partial or complete absence of the cranial vault accompanied by absence of overlying tissues, including the brain and cerebral hemispheres, skull and scalp.
Identifier: DOID:0060668
Synonyms: anencephalia; anencephalias; anencephalus; ANPH; aprosencephalies; Aprosencephaly
Parent terms: is a neural tube defect; is a congenital nervous system abnormality; is a Abnormalities, Severe Teratoid
Child terms with annotated genes: hydranencephaly (2)
